PMC5009010 F9
Homo sapiens, Enrichr library PFOCR Pathways 2023

Study: PMC5009010
Set type: genes read from a pathway figure of a published paper
Resource: https://pfocr.wikipathways.org/

Genes (9):
- ATG12 (autophagy related 12)
- ATG5 (autophagy related 5)
- EEF2 (eukaryotic translation elongation factor 2)
- EEF2K (eukaryotic elongation factor 2 kinase)
- PDCD4 (programmed cell death 4)
- RHEB (Ras homolog, mTORC1 binding)
- TSC1 (TSC complex subunit 1)
- TSC2 (TSC complex subunit 2)
- ULK1 (unc-51 like autophagy activating kinase 1)
